Organism: Mus musculus
Source: Alliance of Genome Resources curated wild-type expression
Aspect: anatomical structure

Genes expressed here (1):
- Uchl1 (ubiquitin carboxy-terminal hydrolase L1): (TS26, immunohistochemistry)

Structure: nerve of ureter
Identifier: EMAPA:35059
Parent terms: is a nerve of urinary system; part of ureter
